Organism: Homo sapiens
Source: miEAA, miRWalk Diseases mature

microRNAs (1):
- hsa-miR-424-5p

microRNA set: Hemangioma
